# HP_INCREASED_CIRCULATING_IGG_CONCENTRATION

Organism: Homo sapiens
Source: MSigDB 2026.2.Hs, Human Phenotype Ontology

Increased circulating IgG concentration. An abnormally increased level of immunoglobulin G in blood. [https://orcid.org/0000-0002-0736-9199]

Members (32):
- CARD10 (caspase recruitment domain family member 10)
- CASP10 (caspase 10)
- CCND1 (cyclin D1)
- CD247 (CD247 molecule)
- COPZ1 (coat protein complex I subunit zeta 1)
- DMRT2 (doublesex and mab-3 related transcription factor 2)
- DOCK8 (dedicator of cytokinesis 8)
- FAS (Fas cell surface death receptor)
- FASLG (Fas ligand)
- IFIH1 (interferon induced with helicase C domain 1)
- IFNGR1 (interferon gamma receptor 1)
- IKBKG (inhibitor of nuclear factor kappa B kinase regulatory subunit gamma)
- IL2RB (interleukin 2 receptor subunit beta)
- IL2RG (interleukin 2 receptor subunit gamma)
- IL7R (interleukin 7 receptor)
- IPO8 (importin 8)
- ITGAV (integrin subunit alpha V)
- ITPR3 (inositol 1,4,5-trisphosphate receptor type 3)
- NCKAP1L (NCK associated protein 1 like)
- NFKBIA (NFKB inhibitor alpha)
- NLRP1 (NLR family pyrin domain containing 1)
- PDCD1 (programmed cell death 1)
- PGM3 (phosphoglucomutase 3)
- POMP (proteasome maturation protein)
- PSMB8 (proteasome 20S subunit beta 8)
- RASGRP1 (RAS guanyl releasing protein 1)
- SEC61A1 (SEC61 translocon subunit alpha 1)
- STIM1 (stromal interaction molecule 1)
- STING1 (stimulator of interferon response cGAMP interactor 1)
- TGFB1 (transforming growth factor beta 1)
- TPP2 (tripeptidyl peptidase 2)
- TRAF3 (TNF receptor associated factor 3)

Exact source: HP:0003237
